Organism: Homo sapiens
Source: DSigDB
Evidence: PubChem bioassay activity

Targets (1):
- PPARG (peroxisome proliferator activated receptor gamma): Ratio Potency (uM) 38.8952 uM

Compound: palmitoleic acid
